Relations of Saccharomyces cerevisiae MRPS35 in curated interaction databases, through Pathway Commons

MRPS35 interacts with ACO1 (IntAct) [PMID 22034500]; ADH2 (IntAct) [PMID 22034500]; ADH3 (IntAct) [PMID 22034500]; BAT1 (IntAct) [PMID 22034500]; BAT2 (IntAct) [PMID 22034500]; CCR4 (BioGRID) [PMID 29158339]; EHD3 (IntAct) [PMID 16429126]; ENO1 (IntAct) [PMID 22034500]; HEM1 (IntAct) [PMID 22034500]; IDH1 (IntAct) [PMID 22034500]; IDH2 (IntAct) [PMID 22034500]; LEU1 (IntAct) [PMID 22034500]; MDH1 (IntAct) [PMID 22034500]; MRM1 (IntAct) [PMID 22034500]; MRP1 (IntAct/BioGRID) [PMID 16429126, 16554755, 22034500]; MRPL15 (IntAct) [PMID 22034500]; MRPL17 (IntAct) [PMID 22034500]; MRPL23 (IntAct) [PMID 22034500]; MRPL28 (IntAct) [PMID 22034500]; MRPL3 (IntAct) [PMID 22034500]; MRPL35 (IntAct) [PMID 22034500]; MRPL49 (IntAct) [PMID 22034500]; MRPL51 (IntAct) [PMID 22034500]; MRPS12 (IntAct/BioGRID) [PMID 16429126, 16554755]; MRPS16 (IntAct/BioGRID) [PMID 12392552, 16429126, 16554755].
MRPS35 interacts with MRPS17 (IntAct) [PMID 12392552, 16429126, 16554755]; MRPS28 (IntAct/BioGRID) [PMID 16429126, 16554755]; MRPS5 (IntAct/BioGRID) [PMID 16429126, 16554755]; MRPS9 (IntAct) [PMID 16429126, 16554755, 22034500]; NAB2 (BioGRID) [PMID 19840948]; ORC1 (BioGRID) [PMID 12110181]; PGK1 (IntAct) [PMID 22034500]; PSD2 (IntAct) [PMID 16429126]; PUS7 (IntAct) [PMID 16429126]; RPL13A (IntAct) [PMID 22034500]; RPL32 (IntAct) [PMID 22034500]; RPS5 (IntAct) [PMID 22034500]; SDH1 (IntAct) [PMID 22034500]; SSA1 (IntAct) [PMID 16429126]; SSA2 (IntAct) [PMID 19536198, 22034500]; TAN1 (IntAct) [PMID 16429126]; TIF1 (IntAct) [PMID 22034500]; TPI1 (IntAct) [PMID 22034500].
MRPS35 is in a complex with EHD3 (IntAct) [PMID 14681455, 25609543, 28154081]; MRP1 (IntAct) [PMID 14681455, 25609543, 28154081]; MRPS12 (IntAct) [PMID 14681455, 25609543, 28154081]; MRPS16 (IntAct) [PMID 14681455, 25609543, 28154081]; MRPS17 (IntAct) [PMID 14681455, 25609543, 28154081]; MRPS28 (IntAct) [PMID 14681455, 25609543, 28154081]; MRPS5 (IntAct) [PMID 14681455, 25609543, 28154081]; MRPS9 (IntAct) [PMID 14681455, 25609543, 28154081].